# inositol hexakisphosphate 1-kinase activity

Organism: Drosophila melanogaster
Source: Gene Ontology annotations
Aspect: molecular function
Evidence codes: IEA electronic annotation; ISS sequence or structural similarity

Catalysis of the reaction: 1D-myo-inositol hexakisphosphate + ATP = 1-diphospho-1D-myo-inositol 2,3,4,5,6-pentakisphosphate + ADP.

Genes annotated directly (1):
- l(1)G0196 (lethal (1) G0196): enables, ISS; IEA

Identifier: GO:0052723
Parent terms: is a inositol hexakisphosphate kinase activity
